Compounds and their targets, DrugCentral
Organism: Mycobacterium tuberculosis (strain ATCC 25618 / H37Rv)

trifluridine: Thymidylate kinase (tmk; pKi 4.01; kinase)
valdecoxib: Beta-carbonic anhydrase 1 (mtcA1; pKi 4.89; enzyme)
valdecoxib: Carbonic anhydrase 2 (mtcA2; pKi 6.17; enzyme)
valdecoxib: Probable transmembrane carbonic anhydrase (Carbonate dehydratase) (Carbonic dehydratase); Transmembrane carbonic anhydrase (P96878; pKi 5.11; enzyme)
voriconazole: Lanosterol 14-alpha demethylase (cyp51; pMIC 5.844; enzyme)
zidovudine: Thymidylate kinase (tmk; pKi 4.55; kinase)
zonisamide: Beta-carbonic anhydrase 1 (mtcA1; pKi 4.54; enzyme)
zonisamide: Carbonic anhydrase 2 (mtcA2; pKi 6.06; enzyme)
zonisamide: Probable transmembrane carbonic anhydrase (Carbonate dehydratase) (Carbonic dehydratase); Transmembrane carbonic anhydrase (P96878; pKi 6.68; enzyme)
